# Aortic ectasia

Organism: Homo sapiens
Source: Enrichr library PheWeb 2019
Set type: genes mapped to variants associated with a trait
Resource: http://pheweb.sph.umich.edu/

Genes (23):
- ASCL1 (achaete-scute family bHLH transcription factor 1)
- CDC42BPB (CDC42 binding protein kinase beta)
- CFI (complement factor I)
- CRYBG1 (crystallin beta-gamma domain containing 1)
- CYP27C1 (cytochrome P450 family 27 subfamily C member 1)
- DENND2B (DENN domain containing 2B)
- DMRT2 (doublesex and mab-3 related transcription factor 2)
- EDIL3 (EGF like and discoidin domains 3)
- FSTL4 (follistatin like 4)
- GAR1 (GAR1 ribonucleoprotein)
- INS-IGF2 (INS-IGF2 readthrough)
- KLF3 (KLF transcription factor 3)
- LRIT3 (leucine rich repeat, Ig-like and transmembrane domains 3)
- MAP3K2 (mitogen-activated protein kinase kinase kinase 2)
- METRNL (meteorin like, glial cell differentiation regulator)
- MYO1D (myosin ID)
- QRSL1 (glutaminyl-tRNA amidotransferase subunit QRSL1)
- QTGAL (queuosine-tRNA galactosyltransferase)
- RRH (retinal pigment epithelium-derived rhodopsin homolog)
- TRAPPC9 (trafficking protein particle complex subunit 9)
- TTYH1 (tweety family member 1)
- WWOX (WW domain containing oxidoreductase)
- ZNF507 (zinc finger protein 507)
